# oxygen metabolic process

Organism: Mus musculus
Source: Gene Ontology annotations
Aspect: biological process
Evidence codes: IDA direct assay; IMP mutant phenotype

The chemical reactions and pathways involving diatomic oxygen (O2).

Genes annotated directly (5):
- Abcc9 (ATP-binding cassette, sub-family C member 9): acts upstream of or within, IMP PMID:24648545
- Fmo2 (flavin containing monooxygenase 2): acts upstream of or within, IDA PMID:11835629
- Nox1 (NADPH oxidase 1): acts upstream of or within, IMP (occurs in aorta) PMID:16386251
- Fkrp (fukutin related protein): acts upstream of or within, IMP PMID:28663375
- Cox6b2 (cytochrome c oxidase subunit 6B2): acts upstream of or within, IMP (occurs in trophoblast cell) PMID:36250984

Identifier: GO:0072592
Synonyms: diatomic oxygen metabolic process; oxygen metabolism
Parent terms: is a metabolic process
